MLS syndrome
Rattus norvegicus, Rat Genome Database disease ontology annotations

A syndrome characterized by linear skin defects and various other congenital anomalies. The classical diagnosis consisted of unilateral or bilateral microphthalmia and/or anophthalmia and linear skin defects but patients with a molecular diagnosis of MLS syndrome may not display eye abnormalities.

Identifier: DOID:0111875
Synonyms: linear skin defects with multiple congenital anomalies; microphthalmia with linear skin defects; microphthalmia with linear skin defects syndrome; MLS
Parent terms: is a physical disorder; is a syndrome; is a Skin Abnormalities; is a Multiple Abnormalities
Child terms with annotated genes: linear skin defects with multiple congenital anomalies 1 (3); linear skin defects with multiple congenital anomalies 3 (1); linear skin defects with multiple congenital anomalies 2 (1)
Evidence codes: ISO sequence orthology

Genes annotated directly (1):
- Ndufb11 (NADH:ubiquinone oxidoreductase subunit B11): ISO from ClinVar PMID:25741868

Further genes annotated to more specific terms (2):
- Cox7b (cytochrome c oxidase subunit 7B)
- Hccs (holocytochrome c synthase)
